# intrinsic apoptotic signaling pathway in response to DNA damage

Organism: Xenopus tropicalis
Source: Gene Ontology annotations
Aspect: biological process
Evidence codes: IBA biological aspect of ancestor; IEA electronic annotation; ISS sequence or structural similarity

The series of molecular signals in which an intracellular signal is conveyed to trigger the apoptotic death of a cell. The pathway is induced by the detection of DNA damage, and ends when the execution phase of apoptosis is triggered.

Genes annotated directly (1):
- crip1 (cysteine-rich protein 1 (intestinal)): acts upstream of or within, ISS | involved in, IBA

Genes annotated directly: acts upstream of or within, IEA (4):
- topors (topoisomerase I binding, arginine/serine-rich, E3 ubiquitin protein ligase)
- hic1 (hypermethylated in cancer 1)
- hic2 (hypermethylated in cancer 2)
- chek2 (checkpoint kinase 2)

Genes annotated directly: involved in, IBA (10):
bok, bak1, bcl2l2, LOC101734738, bcl2, bcl2l1, prkdc, mcl1, casp9, bax

Further genes annotated to more specific terms (8):
- hipk2 (homeodomain interacting protein kinase 2)
- hipk1 (homeodomain interacting protein kinase 1)
- cdip1 (cell death-inducing p53 target 1)
- tp73 (tumor protein p73)
- chn2 (chimerin 2)
- tp63 (tumor protein p63)
- uri1 (URI1 prefoldin-like chaperone)
- tp53 (tumor protein p53)

Identifier: GO:0008630
Parent terms: is a DNA damage response; is a intrinsic apoptotic signaling pathway
Child terms with annotated genes: intrinsic apoptotic signaling pathway in response to DNA damage by p53 class mediator (8)
